serous cystadenocarcinoma
Danio rerio, Alliance of Genome Resources disease annotations

A cystadenocarcinoma that derives from epithelial cells originating in glandular tissue forming serous lesions.

Identifier: DOID:3114
Synonyms: serous adenocarcinoma; serous carcinoma; serous cystadenocarcinomas; serous papillary cystadenocarcinoma ovary
Parent terms: is a cystadenocarcinoma
Child terms with annotated genes: ovary serous adenocarcinoma (2); endometrial serous adenocarcinoma (1)
Evidence codes: IEA electronic annotation

Associated genes (5):
- cdkn1a (cyclin dependent kinase inhibitor 1A): marker via orthology, IEA based on CDKN1A (Hsa)
- lhcgr (luteinizing hormone/choriogonadotropin receptor): marker via orthology, IEA based on LHCGR (Hsa)
- sgk1 (serum/glucocorticoid regulated kinase 1): marker via orthology, IEA based on SGK1 (Hsa)
- tp53 (tumor protein p53): marker via orthology, IEA based on TP53 (Hsa)
- xpc (xeroderma pigmentosum, complementation group C): implicated via orthology, IEA based on XPC (Hsa)

Further genes annotated to more specific terms (2):
brca2, bsg
